GO term: cGMP biosynthetic process
Species: Homo sapiens
Database: Gene Ontology annotations
Description: The chemical reactions and pathways resulting in the formation of cyclic GMP, guanosine 3',5'-phosphate.
Identifier: GO:0006182
Synonyms: cGMP anabolism; cGMP biosynthesis; cGMP formation; cGMP synthesis
Parent terms: is a purine ribonucleotide biosynthetic process; is a cyclic nucleotide biosynthetic process; is a cGMP metabolic process
Aspect: biological process
Evidence codes: IBA biological aspect of ancestor; IDA direct assay; IEA electronic annotation

Genes annotated directly (13):
- NPPC (natriuretic peptide C): acts upstream of, IDA PMID:1672777 | involved in, IBA; IEA
- NPR2 (natriuretic peptide receptor 2): acts upstream of, IDA PMID:1672777 | involved in, IBA; IEA
- GUCY1A2 (guanylate cyclase 1 soluble subunit alpha 2): involved in, IEA
- GUCY1B1 (guanylate cyclase 1 soluble subunit beta 1): involved in, IDA PMID:23505436; IEA; IBA
- GUCY2F (guanylate cyclase 2F, retinal): involved in, IEA; IBA
- GUCY2D (guanylate cyclase 2D, retinal): involved in, IEA; IBA
- GUCY1A1 (guanylate cyclase 1 soluble subunit alpha 1): involved in, IDA PMID:23505436; IEA; IBA
- NPPB (natriuretic peptide B): acts upstream of, IDA PMID:1672777 | involved in, IBA
- NPR1 (natriuretic peptide receptor 1): involved in, IDA PMID:1672777; IBA
- GUCY2C (guanylate cyclase 2C): involved in, IBA
- EDNRB (endothelin receptor type B): involved in, IEA
- NPPA (natriuretic peptide A): acts upstream of, IDA PMID:1672777 | involved in, IBA; IEA
- GUCY1B2 (guanylate cyclase 1 soluble subunit beta 2 (pseudogene)): involved in, IEA

Complexes and other annotated entities (1):
- Soluble guanylate cyclase complex, SGCalpha1-SGCbeta1 variant: involved in, IEA
